# increased curvature of zigzag hairs

Organism: Mus musculus
Source: Mouse Genome Informatics, Mammalian Phenotype annotations of single-gene genotypes

greater bending arch of the zigzag hairs

Genes whose perturbation gives this phenotype (2):
- Ets2 (Ets proto-oncogene 2, transcription factor): Ets2<tm1Rgo>/Ets2<tm1Rgo> PMID:9573048
- Tmem79 (transmembrane protein 79): Tmem79<m1J>/Tmem79<m1J>

Identifier: MP:0000403
Parent terms: is a increased curvature of hairs; is a abnormal zigzag hair morphology
